Peroxidase
Homo sapiens, Harmonizome dataset dbGAP Gene-Trait Associations

Set type: trait
Association: gene-trait associations curated from genetic association studies
Measurement: genetic association by data aggregation from genome-wide association and other genetic association studies

Genes (7):
MSRB3, CHST9, SEMA5A, ARHGAP26, PDE4D, TRPC6, BFSP1
